# Scutellaria barbata extract

Organism: Homo sapiens
Source: Harmonizome dataset CTD Gene-Chemical Interactions
Set type: chemical
Association: gene-chemical associations by manual literature curation
Measurement: association by literature curation

Genes (13):
- A4GALT (alpha 1,4-galactosyltransferase (P1PK blood group))
- ABL1 (ABL proto-oncogene 1, non-receptor tyrosine kinase)
- BAX (BCL2 associated X, apoptosis regulator)
- BCL2 (BCL2 apoptosis regulator)
- CASP3 (caspase 3)
- CASP9 (caspase 9)
- CDK9 (cyclin dependent kinase 9)
- DDIT3 (DNA damage inducible transcript 3)
- GMPR (guanosine monophosphate reductase)
- GNAT2 (G protein subunit alpha transducin 2)
- MAFA (MAF bZIP transcription factor A)
- PARP1 (poly(ADP-ribose) polymerase 1)
- SNRNP35 (small nuclear ribonucleoprotein U11/U12 subunit 35)

Link: http://ctdbase.org/detail.go?type=chem&acc=C524947
